# protein K11-linked ubiquitination

Organism: Xenopus tropicalis
Source: Gene Ontology annotations
Aspect: biological process
Evidence codes: IBA biological aspect of ancestor; IEA electronic annotation; ISS sequence or structural similarity

A protein ubiquitination process in which ubiquitin monomers are attached to a protein, and then ubiquitin polymers are formed by linkages between lysine residues at position 11 of the ubiquitin monomers. K11-linked polyubiquitination targets the substrate protein for degradation. The anaphase-promoting complex promotes the degradation of mitotic regulators by assembling K11-linked polyubiquitin chains.

Genes annotated directly (5):
- anapc13 (anaphase promoting complex subunit 13, gene 1): acts upstream of or within, ISS | involved in, IBA
- anapc15 (anaphase promoting complex subunit 15): acts upstream of or within, ISS
- anapc4 (anaphase promoting complex subunit 4): acts upstream of or within, IEA | involved in, IBA
- anapc16 (anaphase promoting complex subunit 16): acts upstream of or within, ISS
- ube2s (ubiquitin conjugating enzyme E2 S): acts upstream of or within, ISS

Genes annotated directly: involved in, IBA (6):
anapc1, anapc10, anapc2, anapc5, cdc26, ube2e3

Identifier: GO:0070979
Parent terms: is a protein polyubiquitination
